ULK2
Homo sapiens, Harmonizome dataset PhosphoSitePlus Substrates of Kinases

unc-51 like autophagy activating kinase 2. This gene encodes a protein that is similar to a serine/threonine kinase in C. elegans which is involved in axonal elongation. The structure of this protein is similar to the C. elegans protein in that both proteins have an N-terminal kinase domain, a central proline/serine rich (PS) domain, and a C-terminal (C) domain. The gene is located within the Smith-Magenis syndrome region on chromosome 17. Alternatively spliced transcript variants encoding the same protein have been identified. [provided by RefSeq, Dec 2008] (NCBI Entrez Gene Database, 9706)

Link: http://www.ncbi.nlm.nih.gov/gene/9706
Set type: kinase
Association: substrate-kinase associations from low-throughput or high-throughput phosphoproteomics data
Measurement: association by data aggregation

Genes (1):
- BECN1 (beclin 1)
